Set: actin filament capping
Species: Homo sapiens
Database: Harmonizome dataset GO Biological Process Annotations 2015
Description: The binding of a protein or protein complex to the end of an actin filament, thus preventing the addition, exchange or removal of further actin subunits. (Gene Ontology, GO_0051693)
Link: http://amigo.geneontology.org/amigo/term/GO:0051693
Set type: biological process

Genes (31):
ADD1, ADD2, AVIL, CAPG, CAPZA1, CAPZA2, CAPZA3, CAPZB, DMTN, EPS8, GSN, LMOD1, LMOD2, LMOD3, RDX, SCIN, SPTA1, SPTAN1, SPTB, SPTBN1, SPTBN2, SPTBN4, SPTBN5, TMOD1, TMOD2,
TMOD3, TMOD4, TRIOBP, TWF2, VIL1, VILL
